Gene list: GZF3
Species: Saccharomyces cerevisiae
Database: YeastEnrichr library PPI Hubs BioGRID 2018
Set type: interaction partners of the named gene

Genes (88):
APC5, ARR1, ATG1, ATP7, BBP1, BUD6, CCM1, CCR4, CDC27, CEP3, COG2, CRM1, CSM1, DAL80, DHH1, DID2, EAF6, END3, ENT2, FAR3, GOLGA2, GTB1, GZF3, HDA1, HDA2,
HEK2, HSK3, IRA2, ISW1, IVY1, KEL1, LHS1, LSM4, LSP1, MAD1, MCK1, MPP10, MPS3, MPT5, MRP8, MSH2, NAB2, NIP100, NOP14, NST1, NUP188, PRR2, PSK1, PSP1, PUF3,
REC107, RLF2, RPF2, RXT2, SEC22, SET2, SGO1, SHE9, SKN7, SKS1, SMY1, SNF1, SNF2, SNF7, SNX4, SPC25, SPC29, SPP381, SPP382, SRN2, SSB1, SSB2, SSC1, SSO2, TEL2,
TOR1, TPK1, URC2, URE2, VFA1, VMA5, VPS20, VPS53, VPS54, YAP1, YAP6, YCK1, YTA7
